Synaptic term: regulation of postsynaptic neurotransmitter receptor diffusion trapping
Species: Homo sapiens
Database: SynGO
GO term: GO:0150054

Annotated genes (3):
- ITGB1 (integrin subunit beta 1): PMID 20935643 (cultneuron, confocal, antagonist)
- ITGB3 (integrin subunit beta 3): PMID 20935643 (cultneuron, confocal, antagonist)
- RDX (radixin): PMID 25891999 (cultneuron, confocal, none, knockout, antibody)
